spore wall
Homo sapiens, Harmonizome dataset COMPARTMENTS Text-mining Protein Localization Evidence Scores

The specialized envelope lying outside the cell membrane of a spore. (Gene Ontology, GO_0031160)

Set type: cellular component
Association: protein-cellular component associations from automated text-mining of biomedical literature
Measurement: association by text-mining

Genes (68):
- LYZ (lysozyme)
- GZMH (granzyme H)
- CLDN2 (claudin 2)
- PROS1 (protein S)
- CELA3A (chymotrypsin like elastase 3A)
- GCN1 (GCN1 activator of EIF2AK4)
- SPAG1 (sperm associated antigen 1)
- KHDRBS3 (KH RNA binding domain containing, signal transduction associated 3)
- METTL3 (methyltransferase 3, N6-adenosine-methyltransferase complex catalytic subunit)
- PLEKHG4 (pleckstrin homology and RhoGEF domain containing G4)
- SP3 (Sp3 transcription factor)
- CRYGB (crystallin gamma B)
- ADGRL4 (adhesion G protein-coupled receptor L4)
- PGLYRP2 (peptidoglycan recognition protein 2)
- LTV1 (LTV1 ribosome biogenesis factor)
- PIGC (phosphatidylinositol glycan anchor biosynthesis class C)
- PCBD1 (pterin-4 alpha-carbinolamine dehydratase 1)
- CELA3B (chymotrypsin like elastase 3B)
- TREH (trehalase)
- PMM2 (phosphomannomutase 2)
- LMBRD1 (LMBR1 domain containing 1)
- KDM5A (lysine demethylase 5A)
- PTCH1 (patched 1)
- RPS9 (ribosomal protein S9)
- AGL (amylo-alpha-1,6-glucosidase and 4-alpha-glucanotransferase)
- GCH1 (GTP cyclohydrolase 1)
- HIP1R (huntingtin interacting protein 1 related)
- CXCL11 (C-X-C motif chemokine ligand 11)
- FZR1 (fizzy and cell division cycle 20 related 1)
- GLB1 (galactosidase beta 1)
- TXN2 (thioredoxin 2)
- ADD1 (adducin 1)
- DAND5 (DAN domain BMP antagonist family member 5)
- TNFRSF11A (TNF receptor superfamily member 11a)
- NAGA (alpha-N-acetylgalactosaminidase)
- CLINT1 (clathrin interactor 1)
- MSX1 (msh homeobox 1)
- POLDIP3 (DNA polymerase delta interacting protein 3)
- PEBP1 (phosphatidylethanolamine binding protein 1)
- SEPTIN5 (septin 5)
- CRYGD (crystallin gamma D)
- ACO1 (aconitase 1)
- CTRL (chymotrypsin like)
- CELSR3 (cadherin EGF LAG seven-pass G-type receptor 3)
- C1QBP (complement C1q binding protein)
- ADRA1D (adrenoceptor alpha 1D)
- PRDX1 (peroxiredoxin 1)
- CD79A (CD79a molecule)
- CDK7 (cyclin dependent kinase 7)
- SEPTIN7 (septin 7)
- OAT (ornithine aminotransferase)
- MGAM (maltase-glucoamylase)
- SEC13 (SEC13 homolog, nuclear pore and COPII component)
- KRT86 (keratin 86)
- SNRPA (small nuclear ribonucleoprotein polypeptide A)
- CAT (catalase)
- COPS5 (COP9 signalosome subunit 5)
- PNP (purine nucleoside phosphorylase)
- CDC14A (cell division cycle 14A)
- PTS (6-pyruvoyltetrahydropterin synthase)
- TXN (thioredoxin)
- CXCL9 (C-X-C motif chemokine ligand 9)
- MGAT5 (alpha-1,6-mannosylglycoprotein 6-beta-N-acetylglucosaminyltransferase)
- SAG (S-antigen visual arrestin)
- COX5A (cytochrome c oxidase subunit 5A)
- CP (ceruloplasmin)
- MYD88 (MYD88 innate immune signal transduction adaptor)
- ALB (albumin)
